Gene set: MP_ABNORMAL_ISCHIUM_MORPHOLOGY
Species: Mus musculus
Database: MSigDB 2026.2.Mm, Mammalian Phenotype Ontology
Description: any structural anomaly of the lowest of the three major bones that constitute each half of the pelvis, distinct at birth but later becoming fused with the ilium and pubis
Exact source: MP:0004507

Members (10):
Smpd3, Tent5a, Fgfr2, Runx2, Sox9, Comp, Eya1, Gsc, Col1a1, Pitx1
